Gene list: Phosphatidylinositol-4-phosphate 5-kinase, C-terminal
Species: Homo sapiens
Database: Harmonizome dataset InterPro Predicted Protein Domain Annotations
Link: https://www.ebi.ac.uk/interpro/entry/IPR027483
Set type: protein domain
Association: protein-protein domain associations by sequence similarity to domain signatures
Measurement: association by computational motif search

Genes (8):
PIP5K1A, PIP5K1C, PIP4K2C, PIP4K2A, PIKFYVE, PIP5K1B, PIP5KL1, PIP4K2B
